Organism: Homo sapiens
Source: Enrichr library ARCHS4 TFs Coexp
Set type: genes whose expression correlates most with the named gene across public RNA-seq samples
Resource: http://amp.pharm.mssm.edu/archs4

Genes (299):
ABCC1 AC000078.5 ACACA ACIN1 ADAR AFF1 AGO2 AHCTF1 AKT1 ALMS1 AMBRA1 ANAPC1 ANAPC2 AP3D1 ARFGEF2 ARHGAP35 ARHGEF11 ARHGEF34P ARID1A ASXL1 ASXL2 ATN1 ATP11A ATP11B ATXN1L
ATXN2L ATXN7 ATXN7L3 AXIN1 BAG6 BAZ2A BCL9L BIRC6 BIVM-ERCC5 BLTP2 BRD1 BRD2 BRPF3 CABIN1 CAD CARM1 CCAR2 CCDC88C CDC42BPB CDK12 CHD3 CHD4 CHD8 CIC CICP14
CLC CLPB CLUH CMTR1 CNOT1 CNOT3 CPSF7 CREBBP CRYBG1 CSNK1G2 CTDP1 CUL9 DAZAP1 DDX17 DDX39B DDX42 DHX38 DIAPH1 DIDO1 DLST DNM2 DOT1L DYNC1H1 DYRK1A EEF2
EIF3A EIF3B EIF4G1 EP300 EP400 ERF FBRS FBXL19 FLNB FOXK1 FOXK2 GATAD2A GBF1 GCN1 GLYR1 GTF3C1 GTPBP1 HCFC1 HDC HDGF HDLBP HECTD4 HERC2 HIRA HNRNPL
HNRNPU HNRNPUL1 HNRNPUL2-BSCL2 HTT HUWE1 HYOU1 ICE1 IGF2R ILF3 ILRUN INCENP INPPL1 INTS1 IPO7 IQGAP1 ISY1-RAB43 ITPR3 KAT6A KDM1B KDM2A KDM3B KDM5C KHSRP KMT2B KPNB1
LARP1 LDB1 LENG8 LIG1 LLNLF-173C4.1 LLNLF-176F2.1 LMNB1 LMNB2 LRBA LRRC37A4P MACF1 MAML1 MARK2 MAST2 MCM3AP MED12 MED13 MED13L MICAL3 MINK1 MKI67 MLLT6 MPRIP MTA1 MTA2
MTMR1 MTMR3 MTOR MUC16 MYBBP1A MYCBP2 MYH9 MYO9B NACC1 NBEAL2 NCAPD2 NCOR2 NOP9 NOTCH1 NPLOC4 NR2C2 NSD1 NSD2 NUFIP2 NUMA1 NUP153 NUP205 NUP210 PACS1 PBX2
PCNX1 PCNX3 PELP1 PHF2 PHF8 PHRF1 PIP5K1A PLCG1 POLE POLR2A POM121 POM121C PPP6R1 PPRC1 PRKDC PROSER1 PRPF8 PRR12 PRR14L PRRC2A PRRC2B PTBP1 PTPN11 RAD23B RAI1
RALGAPB RANBP2 RBM33 RCC2 RERE REXO1 RNF169 RP11-206L10.2 RP11-274B21.12 RP11-274B21.2 RP11-797H7.1 RP3-522J7.5 RPTOR SBF1 SCAF1 SCRIB SEC16A SENP3 SEPTIN9 SETD1A SETD1B SETD5 SF1 SF3A1 SFPQ
SIPA1L3 SKI SMARCA4 SMARCC1 SMARCD1 SMCR8 SMG1 SMG5 SMG7 SNRNP200 SNRNP70 SP1 SPEN SPINDOC SPTAN1 SPTBN2 SRCAP SREBF2 SRRM2 SRRT STK35 STRN STRN4 SUPT6H SYMPK
SYNGAP1 TACC3 TAF15 TAF4 TAOK2 TASOR2 TCF3 TENT4A TET3 TICRR TMEM63A TMEM63B TNRC18 TRAF7 TRAPPC10 TRIM28 TRIO TRIP12 TRRAP TTLL12 TYRO3P U2AF2 UBAP2L UBE3C UBR4
UBR5 UBTF UGGT1 UPF1 URB1 USP19 USP24 USP36 USP7 UTRN VPS13D WASH5P WNK1 YBX1 YLPM1 ZBTB12 ZC3H7B ZDHHC5 ZMIZ2 ZNF592 ZNF609 ZNF646 ZNF777 ZZEF1

Set: TCF20 human tf ARCHS4 coexpression
